Disease: degenerative myopia
Species: Homo sapiens
Database: Alliance of Genome Resources disease annotations
Description: Excessive axial myopia associated with complications (especially posterior staphyloma and CHOROIDAL NEOVASCULARIZATION) that can lead to BLINDNESS.
Identifier: DOID:11829
Synonyms: degenerative myopias; Pathological Myopia; Pathological Myopias; progressive high (degenerative) myopia; progressive high myopia; Progressive Myopia
Parent terms: is a myopia; is a eye degenerative disease
Evidence codes: IAGP association of genotype and phenotype; IEA electronic annotation

Associated genes (2):
- LRP2 (LDL receptor related protein 2): implicated via orthology, IEA based on Lrp2 (Mmu)
- HLA-DQB1 (major histocompatibility complex, class II, DQ beta 1): implicated, IAGP PMID:10887689; IAGP PMID:11864433
